GO term: replication fork arrest
Species: Saccharomyces cerevisiae S288C
Database: Gene Ontology annotations
Description: Any process that stops, prevents, or reduces the frequency, rate or extent of DNA replication by impeding the progress of the DNA replication fork. Replication fork arrest is one of the 'quality control' processes ensuring that DNA-dependent DNA replication occurs correctly. DNA replication fork arrest during DNA-dependent DNA replication is not known to occur outside of cases where a replication error needs to be prevented or corrected.
Identifier: GO:0043111
Synonyms: negative regulation of DNA replication at replication fork barrier; replication fork blocking; replication fork stalling
Parent terms: is a DNA-templated DNA replication maintenance of fidelity; is a negative regulation of DNA-templated DNA replication
Child terms with annotated genes: replication fork arrest at rDNA repeats (1)
Aspect: biological process
Evidence codes: IBA biological aspect of ancestor; IMP mutant phenotype

Genes annotated directly (5):
- CSM3 (Csm3p): acts upstream of or within, IMP PMID:16418273 | involved in, IMP PMID:16103218; IMP PMID:16418273; IBA
- MSH2 (mismatch repair ATPase MSH2): involved in, IMP PMID:27045900
- MSH3 (mismatch repair protein MSH3): involved in, IMP PMID:27045900
- MSH6 (mismatch repair ATPase MSH6): involved in, IMP PMID:27045900
- TOF1 (Tof1p): acts upstream of or within, IMP PMID:16418273 | involved in, IMP PMID:16103218; IMP PMID:16418273; IMP PMID:17652453; IBA

Further genes annotated to more specific terms (1):
- FOB1 (replication fork barrier binding protein FOB1)
